Organism: Homo sapiens
Source: Harmonizome dataset HMDB Metabolites of Enzymes
Set type: metabolite
Association: protein-metabolite associations by manual literature curation
Measurement: association by literature curation

Genes (34):
- APOE (apolipoprotein E)
- MOGAT2 (monoacylglycerol O-acyltransferase 2)
- LIPG (lipase G, endothelial type)
- PNPLA4 (patatin like domain 4, phospholipase and triacylglycerol lipase)
- APOB (apolipoprotein B)
- PNLIP (pancreatic lipase)
- MOGAT3 (monoacylglycerol O-acyltransferase 3)
- PNLIPRP1 (pancreatic lipase related protein 1)
- DGAT2 (diacylglycerol O-acyltransferase 2)
- SLC27A1 (solute carrier family 27 member 1)
- PNPLA3 (patatin like domain 3, 1-acylglycerol-3-phosphate O-acyltransferase)
- CD36 (CD36 molecule (CD36 blood group))
- P4HB (prolyl 4-hydroxylase subunit beta)
- CEL (carboxyl ester lipase)
- LIPE (lipase E, hormone sensitive type)
- APOA4 (apolipoprotein A4)
- MGLL (monoglyceride lipase)
- LIPF (lipase F, gastric type)
- LIPC (lipase C, hepatic type)
- APOA5 (apolipoprotein A5)
- CPT1A (carnitine palmitoyltransferase 1A)
- LIPA (lipase A, lysosomal acid type)
- PNLIPRP2 (pancreatic lipase related protein 2 (gene/pseudogene))
- PLB1 (phospholipase B1)
- APOC3 (apolipoprotein C3)
- CPT1B (carnitine palmitoyltransferase 1B)
- LPL (lipoprotein lipase)
- MOGAT1 (monoacylglycerol O-acyltransferase 1)
- CES1 (carboxylesterase 1)
- DGAT1 (diacylglycerol O-acyltransferase 1)
- CPT2 (carnitine palmitoyltransferase 2)
- MTTP (microsomal triglyceride transfer protein)
- APOA1 (apolipoprotein A1)
- CETP (cholesteryl ester transfer protein)

Gene set: TG(18:4(6Z,9Z,12Z,15Z)/24:1(15Z)/20:4(8Z,11Z,14Z,17Z))
Link: http://www.hmdb.ca/metabolites/HMDB55442
